Organism: Homo sapiens
Source: Enrichr library lncHUB lncRNA Co-Expression
Set type: genes whose expression correlates most with the named gene across public RNA-seq samples
Resource: https://amp.pharm.mssm.edu/lnchub/

Genes (100):
- NT5E (5'-nucleotidase ecto)
- SERPINE1 (serpin family E member 1)
- FOXD1 (forkhead box D1)
- E2F7 (E2F transcription factor 7)
- SLC35E4 (solute carrier family 35 member E4)
- SPTBN5 (spectrin beta, non-erythrocytic 5)
- LGALS1 (galectin 1)
- IGFL2 (IGF like family member 2)
- BMAL2 (basic helix-loop-helix ARNT like 2)
- LOXL1 (lysyl oxidase like 1)
- IL11 (interleukin 11)
- SYNJ2 (synaptojanin 2)
- SMCO2 (single-pass membrane protein with coiled-coil domains 2)
- PLAUR (plasminogen activator, urokinase receptor)
- MAP4K4 (mitogen-activated protein kinase kinase kinase kinase 4)
- CLMP (CXADR like cell adhesion molecule)
- CAPRIN2 (caprin family member 2)
- MYEOV (myeloma overexpressed)
- COL6A3 (collagen type VI alpha 3 chain)
- HAS2 (hyaluronan synthase 2)
- MMP14 (matrix metallopeptidase 14)
- NTSR1 (neurotensin receptor 1)
- ELK3 (ETS transcription factor ELK3)
- GPR153 (G protein-coupled receptor 153)
- CGB5 (chorionic gonadotropin subunit beta 5)
- PLIN3 (perilipin 3)
- FAM180A (family with sequence similarity 180 member A)
- NIBAN2 (niban apoptosis regulator 2)
- EMP3 (epithelial membrane protein 3 (MAM blood group))
- DCBLD2 (discoidin, CUB and LCCL domain containing 2)
- KLK6 (kallikrein related peptidase 6)
- TWIST2 (twist family bHLH transcription factor 2)
- LAMC2 (laminin subunit gamma 2)
- SEMA7A (semaphorin 7A (JohnMiltonHagen blood group))
- GZMB (granzyme B)
- ITGB1 (integrin subunit beta 1)
- OR2T6 (olfactory receptor family 2 subfamily T member 6)
- PXN (paxillin)
- C11orf91 (chromosome 11 open reading frame 91)
- LAMB3 (laminin subunit beta 3)
- CGB3 (chorionic gonadotropin subunit beta 3)
- SLC20A1 (solute carrier family 20 member 1)
- C10orf55 (chromosome 10 putative open reading frame 55)
- HMGA1 (high mobility group AT-hook 1)
- IFNA1 (interferon alpha 1)
- DCUN1D5 (defective in cullin neddylation 1 domain containing 5)
- COL6A1 (collagen type VI alpha 1 chain)
- PMEPA1 (prostate transmembrane protein, androgen induced 1)
- IL31RA (interleukin 31 receptor A)
- LAMA3 (laminin subunit alpha 3)
- FSCN1 (fascin actin-bundling protein 1)
- ANXA2 (annexin A2)
- CGB7 (chorionic gonadotropin subunit beta 7)
- ITPKA (inositol-trisphosphate 3-kinase A)
- RPS6KA4 (ribosomal protein S6 kinase A4)
- OR2M4 (olfactory receptor family 2 subfamily M member 4)
- APCDD1L (APC down-regulated 1 like)
- PLEC (plectin)
- TICAM2 (TIR domain containing adaptor molecule 2)
- CCDC9B (coiled-coil domain containing 9B)
- LTBP1 (latent transforming growth factor beta binding protein 1)
- RTEL1-TNFRSF6B (RTEL1-TNFRSF6B readthrough (NMD candidate))
- DPP9 (dipeptidyl peptidase 9)
- SH3BGRL3 (SH3 domain binding glutamate rich protein like 3)
- TMEM158 (transmembrane protein 158)
- PPP1R18 (protein phosphatase 1 regulatory subunit 18)
- IFNA13 (interferon alpha 13)
- CD109 (CD109 molecule)
- FERMT1 (FERM domain containing kindlin 1)
- MSANTD3 (Myb/SANT DNA binding domain containing 3)
- ADAMTS14 (ADAM metallopeptidase with thrombospondin type 1 motif 14)
- SPHK1 (sphingosine kinase 1)
- PLEK2 (pleckstrin 2)
- ARL4C (ARF like GTPase 4C)
- KRAS (KRas proto-oncogene, GTPase)
- GRXCR2 (glutaredoxin and cysteine rich domain containing 2)
- LHB (luteinizing hormone subunit beta)
- CGB8 (chorionic gonadotropin subunit beta 8)
- SLC35F4 (solute carrier family 35 member F4)
- RIN1 (Ras and Rab interactor 1)
- ADAM19 (ADAM metallopeptidase domain 19)
- BCAR3 (BCAR3 adaptor protein, NSP family member)
- FGF5 (fibroblast growth factor 5)
- HS3ST3A1 (heparan sulfate-glucosamine 3-sulfotransferase 3A1)
- TNFRSF6B (TNF receptor superfamily member 6b)
- CGB1 (chorionic gonadotropin subunit beta 1)
- PLAU (plasminogen activator, urokinase)
- PAX4 (paired box 4)
- SUGCT (succinyl-CoA:glutarate-CoA transferase)
- COL6A2 (collagen type VI alpha 2 chain)
- ARHGAP22 (Rho GTPase activating protein 22)
- CDA (cytidine deaminase)
- RALA (RAS like proto-oncogene A)
- CDCP1 (CUB domain containing protein 1)
- SMURF2 (SMAD specific E3 ubiquitin protein ligase 2)
- FOXL1 (forkhead box L1)
- AXL (AXL receptor tyrosine kinase)
- PHLDA1 (pleckstrin homology like domain family A member 1)
- SNAI2 (snail family transcriptional repressor 2)
- FOSL1 (FOS like 1, AP-1 transcription factor subunit)

Gene list: LINC01940
